Disease: developmental delay with sleep apnea
Species: Homo sapiens
Database: Alliance of Genome Resources disease annotations
Description: An autosomal dominant intellectual developmental disorder characterized by hypotonia, global developmental delay, central and/or obstructive sleep apnea, and feeding difficulties that has material basis in heterozygous mutation in the KCNK3 gene on chromosome 2p23.
Identifier: DOID:0070717
Synonyms: DDSA
Parent terms: is a autosomal dominant intellectual developmental disorder
Evidence codes: IAGP association of genotype and phenotype

Associated genes (1):
- KCNK3 (potassium two pore domain channel subfamily K member 3): implicated, IAGP
